# ALDH4A1

Organism: Homo sapiens
Source: Harmonizome dataset Pathway Commons Protein-Protein Interactions
Set type: interacting protein
Association: protein-protein associations from low-throughput or high-throughput protein-protein interaction data
Measurement: association by data aggregation

aldehyde dehydrogenase 4 family, member A1. This protein belongs to the aldehyde dehydrogenase family of proteins. This enzyme is a mitochondrial matrix NAD-dependent dehydrogenase which catalyzes the second step of the proline degradation pathway, converting pyrroline-5-carboxylate to glutamate. Deficiency of this enzyme is associated with type II hyperprolinemia, an autosomal recessive disorder characterized by accumulation of delta-1-pyrroline-5-carboxylate (P5C) and proline. Alternatively spliced transcript variants encoding different isoforms have been identified for this gene. [provided by RefSeq, Jun 2009] (NCBI Entrez Gene Database, 8659)

Genes (4):
UBC, ARG1, MDM2, APP

Link: http://www.ncbi.nlm.nih.gov/gene/8659
